Organism: Homo sapiens
Source: Gene Ontology annotations
Aspect: cellular component
Evidence codes: IBA biological aspect of ancestor; IEA electronic annotation; IMP mutant phenotype; ISS sequence or structural similarity

Genes annotated directly (3):
- PSMD14 (proteasome 26S subunit, non-ATPase 14): part of, IMP PMID:22909820; IBA
- PSMD8 (proteasome 26S subunit, non-ATPase 8): part of, ISS; IBA
- SEM1 (SEM1 26S proteasome subunit): part of, IEA

Genes annotated directly: part of, IBA (7):
- ADRM1 (ADRM1 26S proteasome ubiquitin receptor)
- PSMD11 (proteasome 26S subunit, non-ATPase 11)
- PSMD12 (proteasome 26S subunit, non-ATPase 12)
- PSMD13 (proteasome 26S subunit, non-ATPase 13)
- PSMD3 (proteasome 26S subunit, non-ATPase 3)
- PSMD6 (proteasome 26S subunit, non-ATPase 6)
- PSMD7 (proteasome 26S subunit, non-ATPase 7)

GO term: proteasome regulatory particle, lid subcomplex
The subcomplex of the proteasome regulatory particle that forms the peripheral lid, which is added on top of the base subcomplex.
Identifier: GO:0008541
Parent terms: is a protein-containing complex; part of proteasome regulatory particle
